# olivopontocerebellar atrophy

Organism: Homo sapiens
Source: Rat Genome Database disease ontology annotations
Evidence codes: IAGP association of genotype and phenotype

A neurodegenerative disease that is characterized by progressive cerebellar ataxia, leading to clumsiness in body movements, veering from midline when walking, wide-based stance, and falls without signs of paralysis or weakness and has material basis in expansion of CAG triplet repeats (glutamine) resulting in degeneration of neuron in the cerebellum, pons and inferior olives.

Genes annotated directly (4):
- POMT2 (protein O-mannosyltransferase 2): IAGP from ClinVar PMID:17576681
- TSEN54 (tRNA splicing endonuclease subunit 54): IAGP from ClinVar PMID:18414213
- APTX (aprataxin): IAGP PMID:21465257
- KMT2D (lysine methyltransferase 2D): IAGP from ClinVar PMID:28492532

Further genes annotated to more specific terms (17):
- AMER1 (APC membrane recruitment protein 1)
- ATP2B3 (ATPase plasma membrane Ca2+ transporting 3)
- ATP5F1B (ATP synthase F1 subunit beta)
- ATXN2 (ataxin 2)
- ATXN7 (ataxin 7)
- HMOX1 (heme oxygenase 1)
- HSPA5 (heat shock protein family A (Hsp70) member 5)
- HSPA8 (heat shock protein family A (Hsp70) member 8)
- HYOU1 (hypoxia up-regulated 1)
- NHSL2 (NHS like 2)
- NQO1 (NAD(P)H quinone dehydrogenase 1)
- P4HB (prolyl 4-hydroxylase subunit beta)
- PDIA3 (protein disulfide isomerase family A member 3)
- PHKA1 (phosphorylase kinase regulatory subunit alpha 1)
- RTL9 (retrotransposon Gag like 9)
- TBP (TATA-box binding protein)
- TCEAL4 (transcription elongation factor A like 4)

Identifier: DOID:14784
Synonyms: Dejerine Thomas syndrome; familial olivopontocerebellar atrophies; Familial Olivopontocerebellar Atrophy; Idiopathic Olivopontocerebellar Atrophies; Idiopathic Olivopontocerebellar Atrophy; Inherited Olivopontocerebellar Atrophies
Parent terms: is a neurodegenerative disease; is a multiple system atrophy; is a primary cerebellar degeneration
Child terms with annotated genes: spinocerebellar ataxia 2 (1); spinocerebellar ataxia 7 (2); spinocerebellar ataxia 17 (9); X-linked spinocerebellar ataxia 1 (5)
